anterograde neuronal dense core vesicle transport (GO:1990048)
Mus musculus, miEAA, GO Annotations indirect mature

microRNAs (30):
mmu-let-7b-5p, mmu-miR-1192, mmu-miR-129-1-3p, mmu-miR-129-2-3p, mmu-miR-129-5p, mmu-miR-149-5p, mmu-miR-181a-5p, mmu-miR-1896, mmu-miR-18a-5p, mmu-miR-18b-5p, mmu-miR-223-3p, mmu-miR-290a-5p, mmu-miR-292a-5p, mmu-miR-297a-5p, mmu-miR-3082-5p, mmu-miR-324-3p, mmu-miR-325-3p, mmu-miR-466d-5p, mmu-miR-466i-5p, mmu-miR-466k, mmu-miR-466l-5p, mmu-miR-466m-3p, mmu-miR-466o-3p, mmu-miR-495-3p, mmu-miR-5101,
mmu-miR-653-5p, mmu-miR-706, mmu-miR-758-3p, mmu-miR-7b-5p, mmu-miR-9-5p
